# regulation of calcium ion transport into cytosol

Organism: Bos taurus
Source: Gene Ontology annotations
Aspect: biological process
Evidence codes: IEA electronic annotation

Any process that modulates the rate of the directed movement of calcium ions into the cytosol of a cell. The cytosol is that part of the cytoplasm that does not contain membranous or particulate subcellular components.

Genes annotated directly (1):
- PML (PML nuclear body scaffold): involved in, IEA

Further genes annotated to more specific terms (2):
EPO, P2RX4

Identifier: GO:0010522
Parent terms: is a regulation of cellular localization; is a regulation of biological quality; is a regulation of calcium ion transmembrane transport
Regulates: regulates calcium ion transport into cytosol
Child terms with annotated genes: negative regulation of calcium ion transport into cytosol (1); positive regulation of calcium ion transport into cytosol (1)
